Organism: Mus musculus
Source: Gene Ontology annotations
Aspect: molecular function
Evidence codes: IEA electronic annotation; ISO sequence orthology

Genes annotated directly (2):
- Maf1 (MAF1 homolog, negative regulator of RNA polymerase III): enables, IEA; ISO
- Mtor (mechanistic target of rapamycin kinase): enables, IEA; ISO

GO term: RNA polymerase III type 2 promoter sequence-specific DNA binding
Binding to a sequence of DNA that is a part of a type 2 promoter that controls transcription by RNA polymerase III. Type 2 promoters consist of an A box and a B box downstream of the transcription start site within the sequence within the sequence of the mature RNA. Type 2 promoters are found in many tRNA genes as well as in other small RNAs.
Identifier: GO:0001003
Parent terms: is a RNA polymerase III cis-regulatory region sequence-specific DNA binding
